Organism: Homo sapiens
Source: CellMarker 2.0
Tissue: Embryonic Kidney
Condition: normal

Marker genes (4):
- HMGB2 (high mobility group box 2): experiment (PMID 31303547)
- CENPF (centromere protein F): experiment (PMID 31303547)
- TOP2A (DNA topoisomerase II alpha): experiment (PMID 31303547)
- H4C3 (H4 clustered histone 3): reported as HIST1H4C; experiment (PMID 31303547)

Cell type: Proliferative cell, Embryonic Kidney
Papers: Generation of Human PSC-Derived Kidney Organoids with Patterned Nephron Segments and a De Novo Vascular Network. Cell stem cell 2019 (PMID 31303547)
